Organism: Homo sapiens
Source: GenCC gene-disease validity submissions

Genes (1):
- UNC13A (unc-13 homolog A): limited (unknown, Illumina) PMID:10440375 PMID:11792326

Shown not to apply (1):
- CRIPTO (cripto, EGF-CFC family member): disputed evidence (autosomal dominant, PanelApp Australia) PMID:12073012

Disease: congenital nervous system disorder
Identifier: MONDO:0002320
